GCM1 (GCM transcription factor 1)
Homo sapiens, ChEA3 tissue library, liver

Content: genes co-expressed with the factor in samples of this tissue

Co-expressed genes (300):
GPR85, EFR3B, RPS3AP46, CTD-2062F14.2, MTHFD2P1, PPM1N, LMO3, DNAJB5P1, EMX2, RPGRIP1, GPATCH2, CPEB1, HMGN1P14, DCUN1D3, TRIM72, FAM76A, FAM110D, ADRB1, MYOG, ELAVL3, BCDIN3D, ZNF66, SYT14, RP11-350G24.2, UBTFL9,
RNASEH2B, RP11-93O17.2, CELF5, RP11-43P5.1, AC091493.1, EYA1, LRRC37A, ZNF688, PCDHB1, CSF2RA, PGBD4, PPIL6, PCNX2, SCUBE1, KIAA1210, CHST5, CNR2, RP11-113I24.1, LLNLF-187D8.1, CD3G, RP5-994D16.11, CACNA1A, WNT3, FGF8, SCRG1,
RP11-358L22.2, MIR9-1HG, GDPGP1, SERAC1, CDKL1, MSX1, ALG14, RPS2P45, USF1, RP11-820K3.2, RP5-928E24.4, ZNF284, KLLN, GRIA4, MYO3B, AC008686.1, DPP6, SFI1, SENP2, GBP1P1, DCLRE1C, RAD52, OR7E148P, TRO, TIAL1,
ZNF268, GABBR2, TOX4, FKBP9P1, CNKSR2, RP11-112L18.1, PDGFA, BLTP3A, NEK8, ZSWIM1, PARD6B, ZNF333, SLC25A48, TRIML2, FBXL17, RP11-451G4.2, ZNF70, AC003002.6, TBR1, RP11-435I10.5, RP11-354K4.1, SPATA17, CYCSP35, RP11-154D6.2, TIMM50,
SLC26A4, RSRC1, HTATSF1P1, KAT7, RP11-503N18.5, C10orf67, SRGAP2B, RPL3, CDC42SE1, BAG4, ABC7-42418200C9.1, CRB1, FAM110B, CD47, NMD3, BROX, SUZ12P1, CBLIF, ZNF280B, MS4A2, OR7E55P, RPL7AP64, FGF18, ARHGAP44, RPL23A,
SNHG33, CYP2T3P, RP11-701H24.9, MAGED4, NOP58, RIPPLY3, PIGX, MAB21L1, RP11-540D14.8, RBM14-RBM4, GRM3, CFAP157, AC004386.4, NOP56, ZNF527, CCR4, ZNF652, RNASEH1, IL5RA, PHB2, DPPA4, RP5-1106H14.1, RAD54L2, TRIM41, RP11-344N17.6,
DDX43P1, RP11-346J10.3, KXD1, RP11-451O18.1, ERHP1, RBMXL3, RP11-584P21.4, CDC5L, RP11-308D16.1, RP11-185O21.1, KRTAP5-4, RP5-1121H13.1, FAF2P1, SLC60A2P1, SHOX, SUMO2P6, RP11-537I16.2, ZNF100, MAPK6P4, MTCYBP15, ADCY9, AC009506.2, RP11-54I5.1, ATP5PBP7, LNP1,
PPIAL4G, SLU7, PSG2, RP11-708H21.1, SLC30A7, AC104297.1, RP11-473P24.2, C19orf44, STAG2, MMACHC, KB-1592A4.16, KB-1980E6.2, ZDHHC15, ANKRD13D, ZNF26, TNFRSF13C, DBX1, KLHL30, NXPE1, HINT3, RHD, CSKMT, UBTFL11, MON1B, RP11-477G18.1,
CTD-2033A16.2, ZNF285, ERCC4, SDC3, RP5-862P8.3, ZNF578, KCNJ3, AFG3L2P1, AC083899.1, MIMS1, RP3-425C14.7, ZNF320, RP11-146N23.1, RP11-612J15.3, ZNF546, KCNJ13, RPL34P18, TNFSF13B, KIF3B, VDAC1P6, KB-1247B1.1, CTC1, HAUS5, RAD51C, RP3-468K18.7,
TAF1D, EIF1AXP2, RPS6P7, CEP83, HNRNPA1P54, ZSCAN23, FABP2, SNHG32, RANBP1, TPTE2P2, KCNK16, OPRK1, ZNF414, SMARCC2, ZRSR2, ADNP, RP11-420K10.1, ANKS1B, NIFKP4, RP11-552E4.3, DNAJB12, RP3-468K18.5, ATP4A, CCNDBP1, KHDC1,
SLITRK2, SCAND3, WDR36, OR2A13P, DAAM1, GS1-304P7.2, CPA2, GDAP2, CH17-125A10.1, UBE2V1P2, KCNA4, THEM7P, RPL9P16, MALRD1, UST, ATP8A2, RP11-28P17.3, OR52W1, CTD-2554C21.1, RBFOX3, C9orf78, EXPH5, EIF4A2, BCL10, LRRC4C,
APOOP1, FSD2, MAPKBP1, RBMX, CTD-2049O17.1, CELF4, UBAP2, U2AF1L4, AC007325.3, AC023491.1, IGFL2, SAMD13, ZNF638, MARCKSL1P1, GNL3, CEP152, VAMP2, SAG, SLITRK4, PPIE, TMEM107, AC069368.3, CABYR, DKC1, C12orf57
